# HMGCS1

Organism: Homo sapiens
Source: miEAA, NPInter mature

microRNAs (203):
hsa-miR-100-3p, hsa-miR-101-3p, hsa-miR-106a-3p, hsa-miR-1183, hsa-miR-1228-3p, hsa-miR-1244, hsa-miR-1264, hsa-miR-127-3p, hsa-miR-1276, hsa-miR-1278, hsa-miR-1279, hsa-miR-1283, hsa-miR-1303, hsa-miR-1306-3p, hsa-miR-130a-3p, hsa-miR-1323, hsa-miR-134-5p, hsa-miR-136-3p, hsa-miR-138-2-3p, hsa-miR-141-3p, hsa-miR-142-3p, hsa-miR-143-3p, hsa-miR-148a-3p, hsa-miR-148b-3p, hsa-miR-153-3p,
hsa-miR-155-3p, hsa-miR-15a-3p, hsa-miR-15b-3p, hsa-miR-16-1-3p, hsa-miR-188-3p, hsa-miR-18a-3p, hsa-miR-18b-3p, hsa-miR-1912-3p, hsa-miR-1913, hsa-miR-1915-3p, hsa-miR-194-5p, hsa-miR-195-3p, hsa-miR-199a-3p, hsa-miR-199b-3p, hsa-miR-19a-3p, hsa-miR-19b-1-5p, hsa-miR-19b-2-5p, hsa-miR-200a-3p, hsa-miR-200b-3p, hsa-miR-200c-3p, hsa-miR-205-3p, hsa-miR-2052, hsa-miR-2053, hsa-miR-210-3p, hsa-miR-2110,
hsa-miR-2113, hsa-miR-2115-3p, hsa-miR-212-5p, hsa-miR-221-3p, hsa-miR-223-3p, hsa-miR-2278, hsa-miR-2355-5p, hsa-miR-23a-3p, hsa-miR-23b-3p, hsa-miR-26a-1-3p, hsa-miR-26a-2-3p, hsa-miR-27a-3p, hsa-miR-27b-3p, hsa-miR-297, hsa-miR-29a-3p, hsa-miR-29b-2-5p, hsa-miR-29c-3p, hsa-miR-300, hsa-miR-302c-3p, hsa-miR-3065-3p, hsa-miR-3116, hsa-miR-3118, hsa-miR-3120-3p, hsa-miR-3130-3p, hsa-miR-3136-5p,
hsa-miR-3143, hsa-miR-3145-3p, hsa-miR-3155a, hsa-miR-3156-5p, hsa-miR-3168, hsa-miR-3169, hsa-miR-3180-3p, hsa-miR-3182, hsa-miR-32-3p, hsa-miR-3200-3p, hsa-miR-323a-3p, hsa-miR-323b-3p, hsa-miR-324-3p, hsa-miR-335-3p, hsa-miR-33a-3p, hsa-miR-340-3p, hsa-miR-346, hsa-miR-34a-3p, hsa-miR-34c-3p, hsa-miR-365a-3p, hsa-miR-365b-3p, hsa-miR-371a-3p, hsa-miR-373-3p, hsa-miR-378a-3p, hsa-miR-378b,
hsa-miR-378c, hsa-miR-380-3p, hsa-miR-381-3p, hsa-miR-412-3p, hsa-miR-422a, hsa-miR-424-3p, hsa-miR-4253, hsa-miR-4257, hsa-miR-4261, hsa-miR-4264, hsa-miR-4267, hsa-miR-4277, hsa-miR-4282, hsa-miR-4307, hsa-miR-431-3p, hsa-miR-4327, hsa-miR-4329, hsa-miR-449a, hsa-miR-449b-3p, hsa-miR-450b-3p, hsa-miR-452-3p, hsa-miR-454-3p, hsa-miR-455-3p, hsa-miR-4735-3p, hsa-miR-484,
hsa-miR-486-3p, hsa-miR-488-3p, hsa-miR-493-3p, hsa-miR-493-5p, hsa-miR-494-3p, hsa-miR-495-3p, hsa-miR-496, hsa-miR-497-3p, hsa-miR-500a-3p, hsa-miR-501-3p, hsa-miR-502-3p, hsa-miR-507, hsa-miR-512-3p, hsa-miR-513a-3p, hsa-miR-520a-3p, hsa-miR-520d-3p, hsa-miR-520g-3p, hsa-miR-520h, hsa-miR-524-3p, hsa-miR-525-3p, hsa-miR-532-3p, hsa-miR-543, hsa-miR-545-3p, hsa-miR-548a-3p, hsa-miR-548a-5p,
hsa-miR-548b-3p, hsa-miR-548c-3p, hsa-miR-548d-3p, hsa-miR-548e-3p, hsa-miR-548f-3p, hsa-miR-548g-3p, hsa-miR-548h-5p, hsa-miR-548i, hsa-miR-548j-5p, hsa-miR-548l, hsa-miR-548n, hsa-miR-548o-3p, hsa-miR-548p, hsa-miR-548u, hsa-miR-548v, hsa-miR-548w, hsa-miR-550a-3p, hsa-miR-551b-3p, hsa-miR-556-3p, hsa-miR-557, hsa-miR-559, hsa-miR-5590-3p, hsa-miR-561-3p, hsa-miR-567, hsa-miR-568,
hsa-miR-569, hsa-miR-570-3p, hsa-miR-575, hsa-miR-577, hsa-miR-579-3p, hsa-miR-581, hsa-miR-590-3p, hsa-miR-599, hsa-miR-600, hsa-miR-606, hsa-miR-607, hsa-miR-624-3p, hsa-miR-634, hsa-miR-651-5p, hsa-miR-653-5p, hsa-miR-656-3p, hsa-miR-660-5p, hsa-miR-664a-3p, hsa-miR-7-1-3p, hsa-miR-7-2-3p, hsa-miR-767-3p, hsa-miR-769-3p, hsa-miR-802, hsa-miR-874-3p, hsa-miR-877-3p,
hsa-miR-889-3p, hsa-miR-943, hsa-miR-944
